anterior chamber eye
Danio rerio, FishEnrichr library Anatomy GeneRIF Predicted zscore

Set type: genes predicted for the term from their co-expression with genes already linked to it

Genes (47):
actc2 adgra2 alcama angptl2b boc cav1 cdh11 cdh2 cdon col12a1a dusp6 elnb fgf3 fgfr2 fn1a foxc1a foxc1b fzd2 gata4 gbx2 hapln1a hspb7 kank2 kcnh6a lama5
mdka mef2ca meis1b myh10 myh7 nppa nppb pdgfra pitx3 popdc2 rnf207b rock2a selenon smtnl2 srgap2 tbx2a tbx2b tbx5a tgfb3 wnt5b yap1 zeb1b
